fragile X syndrome
Danio rerio, Alliance of Genome Resources disease annotations

A syndrome that is characterized by moderate to severe mental retardation, macroorchidism, and distinct facial features, including long face, large ears, and prominent jaw, and has material basis in X-linked inheritance and a loss of FMR1 function.

Identifier: DOID:14261
Synonyms: Fra(X) Syndrome; fragile X-F mental retardation syndrome; Fragile X Mental Retardation Syndrome; Fragile X Syndromes; FRAXA Syndrome; FRAXA Syndromes
Parent terms: is a X-linked dominant disease; is a syndrome; is a Sex Chromosome Disorders; is a X-Linked Intellectual Developmental Disorders
Child terms with annotated genes: fragile X-associated tremor/ataxia syndrome (1); X-linked intellectual developmental disorder 109 (1)
Evidence codes: IEA electronic annotation; TAS traceable author statement

Associated genes (3):
- fxr2 (FMR1 autosomal homolog 2): implicated via orthology, IEA based on Fmr1 (Dme)
- fmr1 (fragile X messenger ribonucleoprotein 1): implicated, TAS (hu2787) PMID:24681195; TAS (sib7) PMID:32048109; TAS (hu2787) PMID:23536755; 4 more | implicated via orthology, IEA based on FMR1 (Hsa), Fmr1 (Dme), Fmr1 (Mmu), Fmr1 (Rno)
- mmp9 (matrix metallopeptidase 9): marker via orthology, IEA based on MMP9 (Hsa)

Further genes annotated to more specific terms (1):
- aff2 (ALF transcription elongation factor 2)
